Gene list: Synthesis of PA
Species: Homo sapiens
Database: Harmonizome dataset Reactome Pathways 2014
Link: http://www.reactome.org/PathwayBrowser/#/R-HSA-1483166
Set type: pathway

Genes (28):
- AGPAT1 (1-acylglycerol-3-phosphate O-acyltransferase 1)
- AGPAT2 (1-acylglycerol-3-phosphate O-acyltransferase 2)
- AGPAT3 (1-acylglycerol-3-phosphate O-acyltransferase 3)
- AGPAT4 (1-acylglycerol-3-phosphate O-acyltransferase 4)
- AGPAT5 (1-acylglycerol-3-phosphate O-acyltransferase 5)
- GNPAT (glyceronephosphate O-acyltransferase)
- GPAM (glycerol-3-phosphate acyltransferase, mitochondrial)
- GPAT2 (glycerol-3-phosphate acyltransferase 2, mitochondrial)
- GPAT3 (glycerol-3-phosphate acyltransferase 3)
- GPAT4 (glycerol-3-phosphate acyltransferase 4)
- GPD1 (glycerol-3-phosphate dehydrogenase 1)
- GPD1L (glycerol-3-phosphate dehydrogenase 1 like)
- LCLAT1 (lysocardiolipin acyltransferase 1)
- LPCAT1 (lysophosphatidylcholine acyltransferase 1)
- LPCAT4 (lysophosphatidylcholine acyltransferase 4)
- PLA2G10 (phospholipase A2 group X)
- PLA2G12A (phospholipase A2 group XIIA)
- PLA2G1B (phospholipase A2 group IB)
- PLA2G2A (phospholipase A2 group IIA)
- PLA2G2D (phospholipase A2 group IID)
- PLA2G2E (phospholipase A2 group IIE)
- PLA2G2F (phospholipase A2 group IIF)
- PLA2G4A (phospholipase A2 group IVA)
- PLA2G4B (phospholipase A2 group IVB)
- PLA2G4D (phospholipase A2 group IVD)
- PLA2G5 (phospholipase A2 group V)
- PLD1 (phospholipase D1)
- PLD2 (phospholipase D2)
